# developmental and epileptic encephalopathy 82

Organism: Mus musculus
Source: Alliance of Genome Resources disease annotations
Evidence codes: IEA electronic annotation

A developmental and epileptic encephalopathy characterized by onset of seizures in the first year of life, hypotonia, feeding difficulties, severely impaired intellectual development, and global developmental delay that has material basis in homozygous or compound heterozygous mutation in the GOT2 gene on chromosome 16q21.

Associated genes (1):
- Got2 (glutamatic-oxaloacetic transaminase 2, mitochondrial): implicated via orthology, IEA based on GOT2 (Hsa), got2a (Dre)

Identifier: DOID:0080715
Synonyms: DEE82; deficiency of mitochondrial glutamate oxaloacetate transaminase; early infantile epileptic encephalopathy 82; EIEE82; GOT2 deficiency; GOT2-RELATED CONDITION
Parent terms: is a early infantile epileptic encephalopathy; is a autosomal recessive disease; is a developmental and epileptic encephalopathy
